# ACTN1

Organism: Homo sapiens
Source: Harmonizome dataset Pathway Commons Protein-Protein Interactions
Set type: interacting protein
Association: protein-protein associations from low-throughput or high-throughput protein-protein interaction data
Measurement: association by data aggregation

actinin, alpha 1. Alpha actinins belong to the spectrin gene superfamily which represents a diverse group of cytoskeletal proteins, including the alpha and beta spectrins and dystrophins. Alpha actinin is an actin-binding protein with multiple roles in different cell types. In nonmuscle cells, the cytoskeletal isoform is found along microfilament bundles and adherens-type junctions, where it is involved in binding actin to the membrane. In contrast, skeletal, cardiac, and smooth muscle isoforms are localized to the Z-disc and analogous dense bodies, where they help anchor the myofibrillar actin filaments. This gene encodes a nonmuscle, cytoskeletal, alpha actinin isoform and maps to the same site as the structurally similar erythroid beta spectrin gene. Three transcript variants encoding different isoforms have been found for this gene. [provided by RefSeq, Jul 2008] (NCBI Entrez Gene Database, 87)

Genes (1540):
CLCF1 CNOT11 SF3A1 STAM2 S100A11 CSTF3 GNL3 UQCRC1 M6PR COPS2 SFXN3 PDLIM1 AKAP9 MAP4 ARPC1A AIMP1 TRIM28 HSPA6 SAFB2 DYNC1LI2 ACOX1 ARRB1 HCFC1 IPO9 HARS1
SEC31A WDR36 RPS6KA3 CDC16 ERGIC3 CASP3 PSAT1 TJP1 IKBIP MYDGF MRPS9 RPL7 GPA33 MRPS21 NOP2 RPS12 ADORA2A RPL24 ANAPC5 DAPK3 CAPN2 TRIM25 PABPC5 RUVBL2 SUMO2
CLTC HSPA5 RPL32 PPL RPL7A GYS1 AP2B1 TXNDC5 ETFA SLC25A4 FYN FLNC WNK1 RBM28 GNB2 FTSJ3 KIF5B HSPA9 ZYX PRKDC EIF3H RPF2 ANK2 BRI3BP PSEN1
RAB15 CNOT3 ESYT1 ATP2B4 DNAJB11 FCSK PLS3 ITGB4 ELAVL1 BSG SRSF6 H2AC4 ARHGAP4 HNRNPR CS AP2M1 PRMT1 TMX1 SH3BP1 C1QBP CARD9 ATP6V1A RPL35A RPS25 RARS1
FXN HMGB1 GTF3C1 PCMT1 MYO1C VAPA POP1 PFKFB2 CCDC22 FDFT1 FNTA CPT1A CHMP2A DLD PDIA4 UBC SERPINB6 ELMO1 PABPN1 HSPA4 SF3A3 SEPTIN2 EIF3B PPP1CC ACSL4
PPIA KAT2B NUP210 AGO2 ENO2 DDX1 MYG1 TRIP12 PHGDH ZWILCH PREPL ATAD1 WASF2 RPL26 SLC2A1 COPB1 ACTB CDK5R2 PSMD14 MYO1B ACTA1 RPL10 PCK2 SUMO3 TPM1
BRIX1 ABLIM3 RPL36A SRP68 RPL21 CSRP3 RPL10A RPS2 CORO1C HNRNPAB RAB7A KRT3 PROSER2 DAGLB TRAP1 ATP1A3 RPS5 COPE EIF3D ACLY WASHC2C WASHC5 U2AF2 EGFR KARS1
FANCI GNE COPS5 TIAL1 ATG2A SMU1 BICD1 STRN3 VAV2 AKAP8 IARS2 PKN1 POF1B KRT75 LANCL1 ISG15 COPG1 PRR4 IFT54 MVB12A GNB3 ECH1 SHC1 PDHA1 HNRNPC
VDAC1 GPC6 FANCD2 PSMC5 VIM CARS1 TRIM21 MYH9 SCP2 DDX54 RPLP2 TUBA1A BCKDHA SCN1A ARPC2 SOS1 SNRNP70 RPS28 CDK5 HDHD5 NUDT21 SAMHD1 PCBP1 DHX15 SQSTM1
RPL19 COPS7B PLOD3 UBXN1 KRT17 DTYMK ERP29 RAB5C HNRNPK STXBP2 TMOD3 SSX2IP ADD1 PLCD3 GMPS SPTAN1 AP2S1 HNRNPH3 OGDH MYO18A SMC1A LMNA SLC25A12 APOL2 HSPH1
MCM2 KRT8 RPL23 LIMA1 RPS6KA1 FBP1 RPL13 COPG2 PWP1 MATR3 TERF2 SRP9 NUMA1 RAI14 PDCD6IP TECR SLC25A5 RPS4Y1 ATP2A3 HTATSF1 DNAAF5 UNC45A CHMP4B SNRPE KRI1
SORBS1 PIAS4 ARPC3 ATP6V1H GRK3 ASB2 PTER CRKL XPO5 HNRNPF UBE3C RPL3L MAPK1 ABCD1 RPL18 RIGI TAOK2 ALDH1L2 FLNB CDK5R1 SARNP KRT18 DNAJA1 PGAM5 SLK
RABL6 OXSR1 SVIL DSC2 EXOSC9 HK1 XPO7 CEBPA HSP90AB2P AHSG MARS1 VTN SRRM2 RPL4 TMPO AGO1 GRPEL1 WASHC3 SFPQ H2AC19 NEBL DNAJC9 IGF2BP1 GOLGA4 CDC37
HACD3 RAB39A NUDT1 RBMX ATG4B CHI3L1 SRRT DDX21 EIF4G3 ATAD3A PLEK OGDHL TIMM44 GANAB GTF3C5 PRPH SERBP1 IGSF8 H2BC9 SMN2 CFL1 HEATR4 P4HB GSTP1 TNRC6B
CCDC106 TFRC EIF5A2 PPP2R1A PDHB PLOD1 MAP2 PRPF38B RDX ATXN10 AHNAK SRP14 NUP153 PTK2 H1-2 SF3B3 GSPT1 SRC IARS1 HADHB CAMK2A ABCF1 HSF5 RPS27 CAT
NSMAF ABO STX3 NIPSNAP2 DCD PITPNB TPT1 MYOZ3 ACTG2 LAP3 FIS1 SUMO1 HLA-B ACSS2 PKP1 NR1H3 RPS3 PPP1CA RAB5B MAPK3 APMAP SFXN1 HNRNPH1 FEN1 VPS35
LGALS7B LDHA FH COMMD5 RPS9 IDH1 HDAC2 MRPS31 DCTN2 TARS1 MYL6 PRDX2 CLINT1 NACA TWF1 CSK HLA-A TUBB1 PRPF8 SLC7A6 C11orf58 HSPE1 FLNA VAV3 UGDH
RPS7 RBMXL2 DDX41 CCT4 MINPP1 MYOZ1 TKT EHD4 ACTC1 ACTR3 CBR3 PHACTR4 EEF1A2 TACSTD2 GTF2H1 CCT8 NXF1 ACTN3 AIFM1 DDX50 TIMM9 FAM91A1 DDX18 S100A2 GNA12
IPO4 ALDH18A1 COPS7A EPPK1 SRSF5 PSMC3 LGALS3BP COPS3 PKD1 RACK1 HNRNPU GET3 DLAT DHCR7 TPM3 ITGA6 ATAD3C SFN ALDOA CYP4Z2P SAR1B NRDC LONP1 CALD1 ST13P4
KCTD12 PSMD2 ACAD11 ATG7 CBR1 IGHM CANX PFKM C18orf32 SCAMP3 GNL2 DYNC1I2 PTCD3 KEAP1 CAND1 PDIA6 ARHGEF7 DAG1 DCAF8 RPL18A PHB2 MYOT GSTM1 TUBB8 G3BP2
DSTN CWC15 BASP1 UTP3 EFHD2 XRCC5 HSPA1B TF BAG6 COPZ1 KRT16 ACTG1 PPP2CB RAB10 CDC5L ARPC5 SEC24C CKAP4 CAPG SELENBP1 COLGALT1 RHOC AP3S1 PRDX5 SRRM1
NOP56 YTHDC2 NONO PSIP1 PDCD10 H2BC13 EPB41L5 TEX10 COG4 TPM4 CD44 HYOU1 LCP1 CD81 ABAT RAC1 TPP1 SUN2 ESR1 CTSD KRT4 KRT6B CASP10 RPS27L ACOT8
AHCY RMDN3 LTN1 ATP5F1C SMARCB1 SRPRA RCBTB1 KRT10 ATP2B3 PKP3 HSPA8 YBX1 CTTN TPM2 SDHA ARHGEF2 FKBP8 TUBA1C PPP2R2D NEDD4 GARS1 EIF4A1 RALY ATP2B2 ILF2
ACAD9 DYNC1H1 MED23 KRT2 APC KIF5C FAF2 STBD1 TBC1D2B INPP4B UBQLN2 BABAM2 RANBP6 GFAP HNRNPA2B1 GTF3C4 PGK1 RBM14 PUS1 SHMT2 AP1B1 RPL3 ANP32B RCN2 PLIN3
MARCKS OAT CDH1 DHX29 SIN3A GART CYC1 HNRNPA1 PRKAR2A SEPTIN11 ARPC4 MTA2 SEC23B CAMK2D EEF2 YES1 CORO7 PPIB CYP2C8 DNM1 SNRPB CUL4A LRRC59 TRAPPC3 HNRNPA3
GSTM3 NPEPPS TIMM50 KBTBD6 PLA2G4A DYNLL1 S100A8 DDX3X DECR1 ANXA2 EPB41L2 MAGEA11 DOCK8 NEXN SLC2A4 RPN1 ANKFY1 CDC42BPB ITGA3 PRMT5 CUL4B RAB11B MYO1E UACA RPL29
PPP1CB HCFC2 NCAPG RPL36AL MIF CALU CLTCL1 HNRNPA1L2 RAB1A DNM2 HSPA7 SMG1 SNX1 ARHGDIB MRPS15 GNAL RPL22 ANP32A GTF2I RPL36 POLR2A FKBP1A AP3B1 ATP6V1B2 LUC7L2
RPS19 SRSF2 RPLP1 HSP90AB4P GNB1 NUP214 AP3D1 CALM1 DLGAP4 PAICS WDR1 EXOC4 POTEKP ATP5MG HADHA GLUD2 BZW2 SCFD2 RPL10L MYLK2 DOCK1 TP53I3 ZW10 NCKAP1 KPNB1
KPNA2 TUBB4A PDCD6 CIRBP ACACA LYAR PRKCD CPNE1 TGM1 IMMT PRRC1 THRAP3 BMI1 SORBS2 ATP2A2 SURF4 SRP54 DEK ATP2A1 GNAT3 GDI1 RACGAP1 LAD1 LRRFIP2 KRT14
MX1 SSBP1 HNRNPUL1 UBE2O WDR11 CSDE1 DUT ATL3 RPS6 PRKACB CALR DNM1L KRT5 MED16 PRKACA SYNGAP1 SPTA1 SART3 EEF1G G3BP1 CARM1 LARP4 RPSA UBQLN1 STX7
SEPTIN9 ACTBL2 CAPRIN1 MARK2 CACNA1A RNH1 HDAC1 PRXL2A LUC7L3 PGAM1 GNAI2 FNIP1 EZH2 SEC24A MYL12A GIPC1 MOGS ALDOC UBE2L3 GRIN2A RUVBL1 MAP1A ATP2B1 LETM2 AGL
ARHGAP1 CHM MAP7 PRDX6 CGN CLDN3 CLASP2 YWHAZ CYRIA TENM3 SEPTIN7 PHB1 TUBB4B CLU PKLR PAWR RBBP4 GABARAPL1 BUB3 EIF3M PIP4K2C NUCLEOLIN SRP19 SRSF10 RPS8
PTPN1 MYO1D CNOT10 BPNT1 TIA1 ERO1A CSE1L FIP1L1 PSMD13 PPT1 NSF GBE1 CST4 ECPAS LSM2 SSRP1 CTPS1 YWHAE COASY KRT6A LGMN DDX39A SERPINB4 UBTF EIF4A3
ATP5F1A FAM120A DST TLN1 CDK4 PSMB1 SLC25A13 HP1BP3 MED12 MYBBP1A PSMD1 ENO1 IGHG2 SLC3A2 ATF2 GAPDH SRSF7 RBM43 ATXN2 FNTB COPA SSR4 CKB AKR7A2 NME1
ATP1A4 CAP1 LRRC1 NTPCR EWSR1 TOP2B PRKCA KRT7 TES VPS45 ACTR2 TALDO1 BCLAF1 HBA2 CCT7 ANPEP RAB2B IFRD1 PPP1R9B RTCB GFPT2 ZMPSTE24 PDLIM7 RBBP6 ATIC
NIBAN1 XPOT LIMS1 RRBP1 MYO1A TUBA1B ARSB SRPK2 KRT76 CCT5 ITGB2 KYAT3 GNAS RRM1 CLTA QPCT HSPD1 CWC27 FAR1 INTS1 IKBKG DDOST PLD2 MRPS2 SPECC1L
VCL CBL S100A9 DHX9 TOGARAM1 CD9 OTUB1 OSBP PCNA RPL12 RPS26 SGTA RBM10 RPL8 CHD4 ACADVL HSPA1L QARS NEK9 PRPF19 MYOZ2 YBX3 TFG KRT1 SYNPO
CCT3 RPS17 PLEC VSNL1 GFI1B SERPINB13 SF3B1 MPRIP PTPN11 RAB5A LGALS4 HSP90B1 IGKV1-5 LAS1L TUBB2A ACAA1 ILF3 CYFIP2 PSMD3 FUS PSMB2 TCP1 SEC22B CAPZA2 LRRC8C
H1-10 SRSF1 RPS16 PYGB TRAF4 MED14 FSCN1 PPP6R3 COPS8 FLCN CDC42 HAT1 LMO7 RPS14 STARD10 MSN RBM34 RPS20 COPB2 MIDEAS PSMD12 DHX30 PTPN6 KLC1 CTPS2
RPL27A PRRC2C AP2A2 MKI67 CSTB PABPC4 ANXA1 CTSA MDM2 SYNE1 PRPF31 PSMA7 EPB41 ADK EP400 ASNS RTN4 CYCS PRPF39 AARS1 MRPS5 GABARAP AFG3L2 WDR18 MED1
FMR1 THBS1 DNM3 PLS1 PGAM2 HSD17B4 CAVIN2 RPS10 VTA1 YTHDF2 TXN MYH10 DNTTIP1 IQGAP1 PSMD11 ATP4A MYH14 MSH2 PPP2CA RRP12 U2SURP KRT77 RPL31 GRB2 KATNAL2
DLST SRSF3 ACTR1A DNAH2 ASAH1 CAPZB DOK1 RALB HSP90AA2P PFKP DYNC1LI1 VARS1 ACTA2 SRPK1 PSMA1 TPI1 SARS1 RO60 KNTC1 ALDH9A1 ITPR3 SMARCC2 CALML5 NHERF1 XRCC4
PRDX4 GOLGA2 PPP5C PRDX3 PGM2 GFPT1 KYNU TUBA4A PRKAG1 DDX39B RPTN EXOC5 COG6 PSMC4 SLC25A3 PDHX YWHAB ALDH3A2 G6PD CTNND1 APOBEC3B RPS24 SSR1 NUDC PARP1
YWHAG ATP1A1 POLD1 MCM6 EIF4G1 VDAC2 RPS6KA2 NAT10 ANXA3 TUBB LPCAT1 RBM39 RPL13AP3 ANXA7 MYO6 CES2 HEBP2 PSMC1 RPS18 BTK LPCAT2 JUP ESR2 TBL2 DDX6
SEC23A MCM4 KRT19 MTHFD1 EIF4A2 CNN1 CBS LARS1 ITGB1 NCBP1 NCOA3 RPS23 PPA2 GMFB GIGYF1 STAT3 NCOA7 WBP2 RPL27 ARCN1 APEH RPRD1B MAPK8 GSN DRG1
RBM25 PIP CLGN H3C2 MYO1F KLC4 PES1 PALLD TTN MCM3 NCKAP1L SRP72 SNRPD3 MYH11 CTNNB1 COPS4 RAB21 GIT2 SIPA1L2 PRP4K NBPF8 GTPBP4 RPL15 ATG3 NBR1
NADSYN1 MYL12B OPLAH ICAM1 NME2 TOP2A NOMO1 PABPC1 NDUFS1 TRIP13 DOCK5 CSRP1 CYRIB ANXA11 MAP3K1 THOC6 RAC2 DES PSMD6 SCCPDH XPO4 SSB CNDP2 PFN1 LDHB
FERMT2 DKC1 FUBP1 DCPH1 NAP1L4 NUP88 S100A16 ALDH2 LMAN2 BCAP31 APEX1 PPP2R2A UBA1 AMPD1 PKM PPIF HNF4A DSP EEF1D SEC24B PRDX1 NRIP1 SNRPG ALAD PRPS2
KRT13 TCOF1 RAN NPM1 RPL13A ATP5F1B AGR2 SERPINB1 IPO5 COXFA4 CCT2 HNRNPL MCM5 TUBB2B USP15 MDH2 PBRM1 FLG2 HSD17B10 IGF2BP3 UBAP2L TOP1 ABLIM1 MED13 HNRNPH2
XPO1 UQCRC2 NOP58 OPA1 PCBP2 HEATR3 UBA7 SERPINH1 DDN HSP90AA1 COPS6 KRT82 EIF3F ZNFX1 ESYT2 RBM47 ATXN7 SCYL1 ATP5PO PF4 XRCC6 PTK2B SLC25A24 NAP1L1 GLMN
EDC4 TNPO2 CAD GYG1 CYFIP1 SH3GL2 DDX5 DNAJC10 KIF5A SNX2 HTRA1 PPP1R12A NCSTN RAB33B HRNR SQOR KRT24 RPS3A MYL6B ERBIN ATP1A2 CCT6A PLAA ANXA4 MED17
CD46 ERLIN1 LACTB PABPC3 IQGAP2 NCOA1 ALKBH7 MRPL44 S100A6 LARP1 STAU1 RAB8A SND1 PLCB3 BRD8 RPLP0 CFL2 COIL LUZP1 PSMA6 PRKRA SLC1A5 ATP6V1E1 TRA2A RCC2
GABARAPL2 PRKCI UBD ARFGEF2 ERLIN2 SCIN KHSRP WDR45B MRPL45 DGAT2L7P LASP1 AP2A1 MOV10 RPL14 PDLIM5 SET NIF3L1 STIP1 HR IPO8 PIK3R4 TUFM WASHC4 CAPZA1 VPS4B
PFKL DDB1 KHDRBS1 BZW1 IPO7 PFN2 KRT6C TAF15 EIF5A STAT1 LUZP2 HNRNPM SETD3 PCBD1 IMPDH2 SDHB ITGA2 TUBB3 PDXK SUPT16H RPL17 MED24 TAGLN2 DAZAP1 EEF1A1
ARF5 EEF1B2 ANXA5 RPS11 IKBKB HNRNPD KRT9 PABPC1L TTC39B ATP6V1C1 F7 RPS4X FIG4 EFTUD2 C11ORF48 NIPSNAP1 PPP3CA GNAI3 SCYL2 RAB14 PLEK2 LRPPRC TUBA3C YAE1 PTBP1
GOT1 CCAR1 GALK1 AXIN1 SERPINB2 GLS OLA1 SIRT7 NAA15 NUMBL RPL30 EHD1 USO1 RPN2 PELP1 WDR62 RPL37A MDH1 PSMA5 HSPB1 RSL1D1 SMTN MAGED2 H2BC21 IQGAP3
SPTBN1 PTGFRN NANS FASN HPRT1 SERPINB8 GNAO1 WDR77 SPECC1 UPF1 HSP90AA4P CDK1 RAB2A RANGAP1 IFIT5 LPP TMED10 TRIM24 VCP RPL5 RSU1 SNRPD1 CNN2 VAC14 TMEM160
EPDR1 SHOC2 RBBP7 HSP90AB1 ARL2 CDK2 RPS15A CLIC5 SYNCRIP DTD1 ALB GNB4 MROH1 MARCKSL1 PSMC6 SNRPC XRN2 ILKAP ACADM NUP205 FLII RPS13 COG1 DDX27 DHCR24
CPSF6 HUWE1 NSDHL GPN1 ARF4 PLXNB2 MAP1B UBB NME2P1 GRWD1 MRPS27 TPD52 ATP9A FLG ACO2 VDAC3 SMARCA5 S100A10 HNRNPDL COL17A1 DSG1 SPRR1B MRPS22 MTDH GET4
CUL2 MYO3B CLIC1 MAPRE2 CDC73 RPL23A EZR GPI KTN1 PPP2R2B CORO1B LRRFIP1 OTULINL ANXA6 SNRNP200 PDIA3 RAVER1 LRRC57 ACTN4 ACTN2 ELMO2 GRIA4 CCM2L TKFC H4C6
AGPAT5 CDAN1 SNRPD2 GLYR1 CUL3 GOLGA3 RAP2C GRK2 DPYSL2 ARF1 PSMD7 GSK3B CBLB SEC63 MED4 UBA52 DARS1 DNAJA2 CTNNA1 GNA13 SERPINB3 DDX17 HNRNPA0 RPL6 RHOG
DNAJB1 ALYREF CD59 IDH2 TUBAL3 RAB11A EML4 RPL11 MED27 TERF1 RNPEP SLC7A5 DBN1 TNPO1 PSMB5

Link: http://www.ncbi.nlm.nih.gov/gene/87
